# Kdm7a

Organism: Mus musculus
Source: miEAA, miRTarBase mature

microRNAs (7):
mmu-miR-129-5p, mmu-miR-3110-5p, mmu-miR-329-3p, mmu-miR-362-3p, mmu-miR-466f-3p, mmu-miR-466i-3p, mmu-miR-5125
